Organism: Mus musculus
Source: miEAA, miRWalk GO mature

microRNAs (5):
- mmu-miR-124-3p
- mmu-miR-127-5p
- mmu-miR-22-3p
- mmu-miR-411-3p
- mmu-miR-470-5p

microRNA set: GO0015643 toxin binding
